GO term: dystrophin-associated glycoprotein complex
Species: Sus scrofa
Database: Gene Ontology annotations
Description: A multiprotein complex that forms a strong mechanical link between the cytoskeleton and extracellular matrix; typical of, but not confined to, muscle cells. The complex is composed of transmembrane, cytoplasmic, and extracellular proteins, including dystrophin, sarcoglycans, dystroglycan, dystrobrevins, syntrophins, sarcospan, caveolin-3, and NO synthase.
Identifier: GO:0016010
Synonyms: DGC; dystrophin glycoprotein complex
Parent terms: is a glycoprotein complex; is a plasma membrane protein complex
Child terms with annotated genes: dystroglycan complex (7); syntrophin complex (1)
Aspect: cellular component
Evidence codes: IBA biological aspect of ancestor; IEA electronic annotation

Genes annotated directly (2):
- UTRN (utrophin): part of, IBA; IEA
- DMD (dystrophin): part of, IBA; IEA

Genes annotated directly: part of, IEA (7):
CAV3 DAG1 PGM5 SGCB SGCD SGCE SSPN

Genes annotated directly: part of, IBA (4):
CDK5RAP1 DRP2 SNTB1 SNTB2

Further genes annotated to more specific terms (4):
SGCA SGCG SGCZ SNTG1
